Bassariscus astutus: curated Gene Ontology annotations
Source: UniProt-GOA
Evidence codes: ISS sequence or structural similarity

mitochondrial inner membrane (cellular component, GO:0005743)
- MT-CYB (Cytochrome b): located in, ISS
